cell-substrate adhesion (GO:0031589)
Homo sapiens, miEAA, GO Annotations indirect mature

microRNAs (306):
hsa-miR-6870-3p, hsa-miR-7853-5p, hsa-miR-8485, hsa-miR-3529-3p, hsa-miR-1305, hsa-miR-25-3p, hsa-miR-6744-5p, hsa-miR-363-5p, hsa-miR-520a-3p, hsa-miR-10a-5p, hsa-miR-497-5p, hsa-miR-92b-3p, hsa-miR-18a-5p, hsa-miR-1182, hsa-miR-1250-3p, hsa-miR-548d-3p, hsa-miR-887-5p, hsa-miR-1237-3p, hsa-miR-374a-5p, hsa-miR-6780a-5p, hsa-miR-548g-5p, hsa-miR-8066, hsa-miR-4501, hsa-miR-183-3p, hsa-miR-6868-3p,
hsa-miR-30d-3p, hsa-miR-134-5p, hsa-miR-487a-5p, hsa-miR-4720-3p, hsa-miR-6838-5p, hsa-miR-4720-5p, hsa-miR-7106-5p, hsa-miR-6768-5p, hsa-miR-1295b-5p, hsa-miR-412-3p, hsa-miR-30a-5p, hsa-miR-18b-5p, hsa-miR-302b-3p, hsa-miR-19b-3p, hsa-miR-3910, hsa-miR-4798-3p, hsa-miR-3978, hsa-miR-218-5p, hsa-miR-552-3p, hsa-miR-338-3p, hsa-miR-455-3p, hsa-miR-222-3p, hsa-miR-544b, hsa-miR-4520-2-3p, hsa-miR-302a-3p,
hsa-miR-124-3p, hsa-miR-548b-3p, hsa-miR-34a-5p, hsa-miR-142-3p, hsa-miR-4482-5p, hsa-miR-3919, hsa-miR-6767-3p, hsa-miR-5680, hsa-miR-192-5p, hsa-miR-16-5p, hsa-miR-520b-3p, hsa-miR-519d-3p, hsa-miR-764, hsa-miR-5693, hsa-miR-106a-5p, hsa-miR-3164, hsa-miR-4284, hsa-miR-627-3p, hsa-miR-5700, hsa-miR-421, hsa-miR-4520-3p, hsa-miR-450b-5p, hsa-miR-1238-3p, hsa-miR-186-5p, hsa-miR-452-3p,
hsa-miR-1297, hsa-miR-4697-3p, hsa-miR-6791-3p, hsa-miR-373-5p, hsa-miR-5585-5p, hsa-miR-548at-5p, hsa-miR-6791-5p, hsa-miR-29c-3p, hsa-miR-105-5p, hsa-let-7c-5p, hsa-miR-520f-3p, hsa-miR-329-3p, hsa-miR-4691-5p, hsa-miR-4506, hsa-miR-4667-3p, hsa-miR-579-3p, hsa-miR-6829-3p, hsa-miR-3672, hsa-miR-152-3p, hsa-miR-92a-3p, hsa-miR-514b-5p, hsa-miR-31-5p, hsa-miR-30b-3p, hsa-miR-5588-5p, hsa-miR-449a,
hsa-miR-196a-5p, hsa-miR-649, hsa-miR-6747-3p, hsa-miR-6858-3p, hsa-miR-4707-3p, hsa-miR-302c-3p, hsa-miR-30c-2-3p, hsa-miR-223-3p, hsa-miR-6778-3p, hsa-miR-539-5p, hsa-miR-4292, hsa-miR-513c-5p, hsa-miR-330-5p, hsa-miR-4804-3p, hsa-miR-3122, hsa-miR-302d-3p, hsa-miR-520d-3p, hsa-miR-373-3p, hsa-miR-6504-3p, hsa-miR-15b-5p, hsa-miR-204-5p, hsa-miR-4694-5p, hsa-miR-548ah-5p, hsa-miR-371a-5p, hsa-miR-34c-5p,
hsa-miR-4308, hsa-miR-4493, hsa-miR-106b-5p, hsa-miR-103a-3p, hsa-miR-6756-5p, hsa-miR-6727-3p, hsa-miR-3124-3p, hsa-miR-196a-3p, hsa-miR-6126, hsa-miR-4279, hsa-miR-548aw, hsa-miR-615-3p, hsa-miR-320a-3p, hsa-miR-4740-3p, hsa-miR-6745, hsa-miR-183-5p, hsa-miR-1293, hsa-miR-1912-3p, hsa-miR-450a-1-3p, hsa-miR-3130-5p, hsa-miR-526b-5p, hsa-miR-6787-3p, hsa-miR-891b, hsa-miR-1229-3p, hsa-miR-4701-5p,
hsa-miR-153-5p, hsa-miR-9-3p, hsa-miR-7151-3p, hsa-miR-129-5p, hsa-miR-1248, hsa-miR-211-5p, hsa-miR-98-5p, hsa-miR-375-3p, hsa-miR-3184-3p, hsa-miR-1-3p, hsa-miR-3622b-5p, hsa-miR-4685-3p, hsa-miR-140-3p, hsa-miR-7850-5p, hsa-miR-5696, hsa-miR-1910-5p, hsa-miR-487b-5p, hsa-miR-6788-5p, hsa-miR-3689c, hsa-miR-515-3p, hsa-miR-769-5p, hsa-let-7a-5p, hsa-miR-4722-3p, hsa-miR-148a-3p, hsa-miR-548aj-5p,
hsa-miR-17-3p, hsa-miR-6513-3p, hsa-miR-8062, hsa-miR-203a-5p, hsa-miR-526b-3p, hsa-miR-548h-3p, hsa-miR-542-5p, hsa-miR-1468-3p, hsa-miR-603, hsa-miR-578, hsa-miR-3065-3p, hsa-miR-8073, hsa-miR-586, hsa-miR-371b-5p, hsa-miR-6869-5p, hsa-miR-3941, hsa-miR-362-3p, hsa-miR-575, hsa-miR-143-3p, hsa-miR-4483, hsa-miR-520c-3p, hsa-miR-580-3p, hsa-miR-197-3p, hsa-miR-4799-3p, hsa-miR-4324,
hsa-miR-221-5p, hsa-miR-520h, hsa-miR-195-5p, hsa-miR-605-3p, hsa-miR-5689, hsa-miR-4452, hsa-miR-149-3p, hsa-miR-548f-5p, hsa-miR-4728-5p, hsa-miR-527, hsa-miR-6836-3p, hsa-miR-335-5p, hsa-miR-20b-5p, hsa-miR-548t-5p, hsa-miR-4796-3p, hsa-miR-518a-5p, hsa-miR-5001-3p, hsa-miR-4287, hsa-miR-26a-5p, hsa-miR-873-5p, hsa-miR-6820-3p, hsa-miR-1255b-5p, hsa-miR-484, hsa-miR-3118, hsa-miR-6785-5p,
hsa-miR-1200, hsa-miR-1255a, hsa-miR-424-5p, hsa-miR-6089, hsa-miR-6779-5p, hsa-miR-486-3p, hsa-miR-3689b-3p, hsa-miR-6792-3p, hsa-miR-4676-5p, hsa-miR-205-5p, hsa-miR-221-3p, hsa-miR-5004-3p, hsa-miR-548x-5p, hsa-miR-93-5p, hsa-miR-4686, hsa-miR-3689a-3p, hsa-miR-4258, hsa-miR-664b-3p, hsa-miR-616-5p, hsa-miR-20a-5p, hsa-miR-4735-3p, hsa-miR-4329, hsa-miR-383-3p, hsa-miR-6846-3p, hsa-miR-2114-5p,
hsa-miR-520e-3p, hsa-miR-302e, hsa-miR-548n, hsa-miR-128-3p, hsa-miR-548ac, hsa-miR-3121-5p, hsa-miR-548z, hsa-miR-1247-3p, hsa-miR-6749-3p, hsa-miR-432-3p, hsa-miR-148b-3p, hsa-miR-1976, hsa-miR-107, hsa-miR-4521, hsa-miR-374b-5p, hsa-miR-6832-3p, hsa-miR-17-5p, hsa-miR-30a-3p, hsa-miR-6864-3p, hsa-miR-130b-3p, hsa-miR-636, hsa-miR-32-5p, hsa-miR-4465, hsa-miR-548bb-3p, hsa-miR-6766-5p,
hsa-miR-4529-3p, hsa-miR-19a-3p, hsa-miR-222-5p, hsa-miR-6885-3p, hsa-miR-6883-5p, hsa-miR-548c-3p, hsa-miR-30e-3p, hsa-miR-6799-5p, hsa-miR-6887-3p, hsa-miR-30c-5p, hsa-miR-3913-5p, hsa-miR-6754-3p, hsa-miR-7977, hsa-miR-15a-5p, hsa-miR-30c-1-3p, hsa-miR-449b-5p, hsa-miR-4468, hsa-miR-6513-5p, hsa-miR-670-3p, hsa-miR-1273h-5p, hsa-miR-3609, hsa-miR-26b-5p, hsa-miR-215-5p, hsa-miR-372-3p, hsa-miR-3159,
hsa-miR-372-5p, hsa-miR-24-3p, hsa-miR-29a-3p, hsa-miR-548az-5p, hsa-miR-29b-3p, hsa-miR-873-3p
